# NCI-H720

Organism: Homo sapiens
Source: Harmonizome dataset Sanger Dependency Map Cancer Cell Line Proteomics
Set type: cell line
Association: gene-cell line associations by differential expression of genes across cell lines
Measurement: protein expression by mass spectrometry

cell line derived from Other Solid Cancers Tumour (Cell Model Passports, SIDM01120)

Higher abundance (99):
- FLJ31662
- CEP57 (centrosomal protein 57)
- DCTN1 (dynactin subunit 1)
- PPA2 (inorganic pyrophosphatase 2)
- PPM1G (protein phosphatase, Mg2+/Mn2+ dependent 1G)
- TARBP1 (tRNA guanosine 2 -O-methyltransferase TARBP1)
- INPPL1 (inositol polyphosphate phosphatase like 1)
- ITGB5 (integrin subunit beta 5)
- AP3S2 (adaptor related protein complex 3 subunit sigma 2)
- PRMT3 (protein arginine methyltransferase 3)
- CEP104 (centrosomal protein 104)
- SGTA (small glutamine rich tetratricopeptide repeat co-chaperone alpha)
- CLASRP (CLK4 associating serine/arginine rich protein)
- NCBP2 (nuclear cap binding protein subunit 2)
- GPX4 (glutathione peroxidase 4)
- BROX (BRO1 domain and CAAX motif containing)
- TLN2 (talin 2)
- MPPE1 (metallophosphoesterase 1)
- PSMD10 (proteasome 26S subunit, non-ATPase 10)
- BLTP3A (bridge-like lipid transfer protein family member 3A)
- SCRN1 (secernin 1)
- TUBB2B (tubulin beta 2B class IIb)
- COQ7 (coenzyme Q7, hydroxylase)
- MAP2 (microtubule associated protein 2)
- MAPRE3 (microtubule associated protein RP/EB family member 3)
- WRNIP1 (WRN helicase interacting protein 1)
- IRS4 (insulin receptor substrate 4)
- CDK5 (cyclin dependent kinase 5)
- SCG2 (secretogranin II)
- MPLKIP (M-phase specific PLK1 interacting protein)
- LSM7 (LSM7 homolog, U6 small nuclear RNA and mRNA degradation associated)
- GGCT (gamma-glutamylcyclotransferase)
- NUDCD3 (NudC domain containing 3)
- PURB (purine rich element binding protein B)
- TBCC (tubulin folding cofactor C)
- FTO (FTO alpha-ketoglutarate dependent dioxygenase)
- ENOPH1 (enolase-phosphatase 1)
- AVL9 (AVL9 cell migration associated)
- CHTF8 (chromosome transmission fidelity factor 8)
- DNPH1 (2'-deoxynucleoside 5'-phosphate N-hydrolase 1)
- PM20D2 (peptidase M20 domain containing 2)
- MDP1 (magnesium dependent phosphatase 1)
- ACACA (acetyl-CoA carboxylase alpha)
- COPG2 (coat protein complex I subunit gamma 2)
- ADI1 (acireductone dioxygenase 1)
- NDUFAF3 (NADH:ubiquinone oxidoreductase complex assembly factor 3)
- PTRHD1 (peptidyl-tRNA hydrolase domain containing 1)
- HNRNPK (heterogeneous nuclear ribonucleoprotein K)
- SHTN1 (shootin 1)
- HAGH (hydroxyacylglutathione hydrolase)
- NUDT12 (nudix hydrolase 12)
- ACAP2 (ArfGAP with coiled-coil, ankyrin repeat and PH domains 2)
- EIF4A2 (eukaryotic translation initiation factor 4A2)
- CHGA (chromogranin A)
- IRGQ (immunity related GTPase Q)
- CEP97 (centrosomal protein 97)
- RRM1 (ribonucleotide reductase catalytic subunit M1)
- SESTD1 (SEC14 and spectrin domain containing 1)
- ASNS (asparagine synthetase (glutamine-hydrolyzing))
- SRM (spermidine synthase)
- MIF (macrophage migration inhibitory factor)
- CLPP (caseinolytic mitochondrial matrix peptidase proteolytic subunit)
- AAGAB (alpha and gamma adaptin binding protein)
- PPIL1 (peptidylprolyl isomerase like 1)
- SH3GLB2 (SH3 domain containing GRB2 like, endophilin B2)
- SPR (sepiapterin reductase)
- NT5DC1 (5'-nucleotidase domain containing 1)
- PUM3 (pumilio RNA binding family member 3)
- NEK9 (NIMA related kinase 9)
- GABARAPL2 (GABA type A receptor associated protein like 2)
- TPMT (thiopurine S-methyltransferase)
- PTER (phosphotriesterase related)
- PHIP (PHIP subunit of CUL4-Ring ligase complex)
- NTF3 (neurotrophin 3)
- ATG4A (autophagy related 4A cysteine peptidase)
- ANO1 (anoctamin 1)
- GTF2A2 (general transcription factor IIA subunit 2)
- CKB (creatine kinase B)
- TKFC (triokinase and FMN cyclase)
- PIN1 (peptidylprolyl cis/trans isomerase, NIMA-interacting 1)
- ABAT (4-aminobutyrate aminotransferase)
- PRTFDC1 (phosphoribosyl transferase domain containing 1)
- RBP1 (retinol binding protein 1)
- ATP6V1A (ATPase H+ transporting V1 subunit A)
- ZNRF2 (zinc and ring finger 2)
- THOP1 (thimet oligopeptidase 1)
- ENY2 (ENY2 transcription and export complex 2 subunit)
- COL1A2 (collagen type I alpha 2 chain)
- IAH1 (isoamyl acetate hydrolyzing esterase 1 (putative))
- LRRK1 (leucine rich repeat kinase 1)
- DCTN4 (dynactin subunit 4)
- ADH1B (alcohol dehydrogenase 1B (class I), beta polypeptide)
- C8orf33 (chromosome 8 open reading frame 33)
- PPP1CB (protein phosphatase 1 catalytic subunit beta)
- CEP41 (centrosomal protein 41)
- PDSS2 (decaprenyl diphosphate synthase subunit 2)
- SRSF5 (serine and arginine rich splicing factor 5)
- PCYT1B (phosphate cytidylyltransferase 1B, choline)
- ASRGL1 (asparaginase and isoaspartyl peptidase 1)

Lower abundance (99):
- RPF1 (ribosome production factor 1 homolog)
- GOLGA1 (golgin A1)
- TBC1D9B (TBC1 domain family member 9B)
- A2M (alpha-2-macroglobulin)
- ELAVL2 (ELAV like RNA binding protein 2)
- MRPS24 (mitochondrial ribosomal protein S24)
- GNG10 (G protein subunit gamma 10)
- CDC37L1 (cell division cycle 37 like 1, HSP90 cochaperone)
- WDR3 (WD repeat domain 3)
- LETM1 (leucine zipper and EF-hand containing transmembrane protein 1)
- PDZK1IP1 (PDZK1 interacting protein 1)
- TSHZ2 (teashirt zinc finger homeobox 2)
- FBLL1 (fibrillarin like rRNA 2'-O-methyltransferase 1)
- TMEM214 (transmembrane protein 214)
- ERLEC1 (endoplasmic reticulum lectin 1)
- ATAD3A (ATPase family AAA domain containing 3A)
- DSG2 (desmoglein 2)
- CD151 (CD151 molecule (Raph blood group))
- AK2 (adenylate kinase 2)
- DNTTIP1 (deoxynucleotidyltransferase terminal interacting protein 1)
- SSH3 (slingshot protein phosphatase 3)
- MEST (mesoderm specific transcript)
- GBP1 (guanylate binding protein 1)
- GNAI2 (G protein subunit alpha i2)
- ZCCHC8 (zinc finger CCHC-type containing 8)
- SLC1A5 (solute carrier family 1 member 5)
- LRSAM1 (leucine rich repeat and sterile alpha motif containing 1)
- LCP1 (lymphocyte cytosolic protein 1)
- ACTBL2 (actin beta like 2)
- ITGAV (integrin subunit alpha V)
- RRP9 (ribosomal RNA processing 9, U3 small nucleolar RNA binding protein)
- SENP3 (SUMO specific peptidase 3)
- LIMS1 (LIM zinc finger domain containing 1)
- KRT73 (keratin 73)
- DPYD (dihydropyrimidine dehydrogenase)
- IMP4 (IMP U3 small nucleolar ribonucleoprotein 4)
- CRAT (carnitine O-acetyltransferase)
- ESYT1 (extended synaptotagmin 1)
- SEMA3C (semaphorin 3C)
- MEF2B (myocyte enhancer factor 2B)
- ZNF671 (zinc finger protein 671)
- CHDH (choline dehydrogenase)
- SVIL (supervillin)
- GAK (cyclin G associated kinase)
- TSEN54 (tRNA splicing endonuclease subunit 54)
- SPCS3 (signal peptidase complex subunit 3)
- SGSH (N-sulfoglucosamine sulfohydrolase)
- CCNY (cyclin Y)
- NUDT16 (nudix hydrolase 16)
- EPDR1 (ependymin related 1)
- NOC4L (nucleolar complex associated 4 homolog)
- MPHOSPH10 (M-phase phosphoprotein 10)
- SETD2 (SET domain containing 2, histone lysine methyltransferase)
- SLC38A1 (solute carrier family 38 member 1)
- DDX18 (DEAD-box helicase 18)
- TMX2 (thioredoxin related transmembrane protein 2)
- ACTR5 (actin related protein 5)
- TFAP2D (transcription factor AP-2 delta)
- SPRYD7 (SPRY domain containing 7)
- GPSM1 (G protein signaling modulator 1)
- IL17RA (interleukin 17 receptor A)
- CASC3 (CASC3 exon junction complex subunit)
- C1QBP (complement C1q binding protein)
- SUN2 (Sad1 and UNC84 domain containing 2)
- LOC105377329 (uncharacterized LOC105377329)
- TLK1 (tousled like kinase 1)
- P3H3 (prolyl 3-hydroxylase 3)
- LYAR (Ly1 antibody reactive)
- KHK (ketohexokinase)
- SLC38A10 (solute carrier family 38 member 10)
- SLC19A1 (solute carrier family 19 member 1)
- MIR513A1 (microRNA 513a-1)
- PIK3R1 (phosphoinositide-3-kinase regulatory subunit 1)
- FUCA2 (alpha-L-fucosidase 2)
- UGGT1 (UDP-glucose glycoprotein glucosyltransferase 1)
- PHF5A (PHD finger protein 5A)
- GET4 (guided entry of tail-anchored proteins factor 4)
- HSD17B12 (hydroxysteroid 17-beta dehydrogenase 12)
- MAN1B1 (mannosidase alpha class 1B member 1)
- SMPD3 (sphingomyelin phosphodiesterase 3)
- BSDC1 (BSD domain containing 1)
- QPCTL (glutaminyl-peptide cyclotransferase like)
- PRRC1 (proline rich coiled-coil 1)
- TCEAL3 (transcription elongation factor A like 3)
- ERBB2 (erb-b2 receptor tyrosine kinase 2)
- UFSP2 (UFM1 specific peptidase 2)
- RAP1A (RAP1A, member of RAS oncogene family)
- MED12 (mediator complex subunit 12)
- MTDH (metadherin)
- ZNF593 (zinc finger protein 593)
- CHTF18 (chromosome transmission fidelity factor 18)
- ERGIC2 (ERGIC and golgi 2)
- MECR (mitochondrial trans-2-enoyl-CoA reductase)
- CHCHD6 (coiled-coil-helix-coiled-coil-helix domain containing 6)
- NMNAT1 (nicotinamide nucleotide adenylyltransferase 1)
- MRPS31 (mitochondrial ribosomal protein S31)
- SYF2 (SYF2 pre-mRNA splicing factor)
- ZDHHC13 (zDHHC palmitoyltransferase 13)
- CLK3 (CDC like kinase 3)

Link: https://cellmodelpassports.sanger.ac.uk/passports/SIDM01120
